Disease: phobic disorder
Species: Homo sapiens
Database: Rat Genome Database disease ontology annotations
Description: An anxiety disorder where fear and anxiety are triggered by a specific stimulus or situation.
Identifier: DOID:591
Synonyms: Claustrophobia; claustrophobias; Phobia; phobias; phobic disorders; school phobia
Parent terms: is a anxiety disorder
Child terms with annotated genes: social phobia (1)
Evidence codes: EXP inferred from experiment; IAGP association of genotype and phenotype

Genes annotated directly (5):
- CAT (catalase): EXP from CTD PMID:15309392
- HRAS (HRas proto-oncogene, GTPase): IAGP PMID:8832771
- MED12 (mediator complex subunit 12): IAGP PMID:12216017
- PRL (prolactin): EXP from CTD PMID:2554359
- SHANK3 (SH3 and multiple ankyrin repeat domains 3): IAGP from ClinVar PMID:25741868

Further genes annotated to more specific terms (1):
CNTNAP2
